# mir632

Organism: Homo sapiens
Source: Harmonizome dataset GeneRIF Biological Term Annotations
Set type: biological term
Association: gene-biological term associations from literature-supported statements describing functions of genes
Measurement: association by literature curation

microRNA 632. microRNAs (miRNAs) are short (20-24 nt) non-coding RNAs that are involved in post-transcriptional regulation of gene expression in multicellular organisms by affecting both the stability and translation of mRNAs. miRNAs are transcribed by RNA polymerase II as part of capped and polyadenylated primary transcripts (pri-miRNAs) that can be either protein-coding or non-coding. The primary transcript is cleaved by the Drosha ribonuclease III enzyme to produce an approximately 70-nt stem-loop precursor miRNA (pre-miRNA), which is further cleaved by the cytoplasmic Dicer ribonuclease to generate the mature miRNA and antisense miRNA star (miRNA*) products. The mature miRNA is incorporated into a RNA-induced silencing complex (RISC), which recognizes target mRNAs through imperfect base pairing with the miRNA and most commonly results in translational inhibition or destabilization of the target mRNA. The RefSeq represents the predicted microRNA stem-loop. [provided by RefSeq, Sep 2009] (NCBI Entrez Gene Database, 693217)

Genes (2):
MIR632 DNAJB6
